Disease: Aplasia/Hypoplasia of the corpus callosum
Species: Homo sapiens
Database: DisGeNET, all sources
UMLS: C1861866
Class: Finding

Score 0.1 to 0.3 (108):
ACY1 ALX3 ARL3 BRAF BUB1 BUB1B ERCC8 CSTB DHCR7 DHCR24 FKTN FGFR1 FOXG1 FOXE3 FLII GLI3 HNRNPK HRAS KRAS LIG4 LRP2 NID1 NRAS PDE6D PEX1
RPS6KA3 TCF4 TSC1 TSC2 NAA10 OFD1 BUB3 TRIP13 CEP57 CEP104 KIAA0586 KIAA0753 MED12 CD96 APC2 PIBF1 ZBTB18 SLC9A6 DEAF1 TBR1 RAI1 CILK1 RAB3GAP1 RAB18 ZNF423
IQSEC2 KATNIP RPGRIP1L RAB3GAP2 TCTN3 HIBCH B9D1 GPKOW SETD2 DONSON WDPCP ZDHHC9 TMEM216 TMEM138 OTUD6B SUFU RAB23 AHI1 BCOR NSUN2 MKS1 TMEM70 CEP55 POMGNT1 FRMD4A
SMG9 INPP5E RPGRIP1 CC2D2A NSD1 LMBR1 TMEM237 UPF3B CPLANE1 TMEM231 TCTN1 CSPP1 TCTN2 CEP290 SPG11 ARMC9 B9D2 ISCA1 BLTP1 TMEM107 TMEM67 CEP41 C12orf57 TBC1D20 B3GLCT
CEP120 KCTD7 ARX ARL13B HYLS1 FAM149B1 KIF7 RNU4ATAC
